Gene list: Congenital hemolytic anemia
Species: Homo sapiens
Database: Enrichr library Rare Diseases GeneRIF ARCHS4 Predictions
Set type: genes associated with a disease
Resource: https://www.ncbi.nlm.nih.gov/gene/about-generif

Genes (200):
ABCB10, ABCD1, ACSL1, ACSM5, ADORA2A, AHSP, ALAD, ALB, AMPD3, ANK1, AP5B1, APOC1, APOC4-APOC2, APOH, ARG1, ASGR2, ATF5, BCL2L1, BCL3, BLVRB, BMP2K, C1QA, C1QC, C2, C8A,
C8B, CA1, CCDC71L, CCR5, CCRL2, CD274, CD40, CD68, CEBPB, CFB, CPB2, CREG1, CTSA, CTSB, CTSD, CTSL, CTSZ, CXCL3, CYP27A1, CYP2C9, DHX58, DMTN, DRAM1, EHBP1L1, EHD1,
EIF2AK1, ELF4, EMILIN2, EPB42, EPOR, ERFE, ERMAP, F11, FCGRT, FECH, FERMT3, FLVCR2, FTH1, FTL, FURIN, GMPR, GPR84, GRINA, GRN, GTPBP2, GYPA, GYPC, HBA1, HBBP1, HBD,
HBG1, HBG2, HBM, HBQ1, HEMGN, HGD, HMBS, HPS1, ICAM1, IER3, IFIT1B, IL15RA, IL1RN, IL27, INSIG1, IRAK2, ITIH1, ITIH4, KEL, KHNYN, KLF1, LACTB, LAMP1, LILRB2, LILRB4,
LILRB5, LPIN2, MAFG, MAN2B1, MAP2K3, MAPKAPK2, MAT1A, MGAT1, MIMS2, MMP19, MOB3C, MPP1, MSC, NATD1, NCOA4, NFE2, NFKB2, NINJ1, NPL, NUCB1, OGFR, ORM2, OSBP2, OSCAR, OSGIN1,
PAH, PFKFB3, PICALM, PIK3AP1, PIK3R5, PILRA, PIM1, PIM3, PKLR, PLAUR, PLG, PROC, PSAP, PSTPIP2, PTPN1, RAB3IL1, RAB7B, RANBP10, RBM38, RELB, RHAG, RHCE, RILP, RIPOR3, RNF19B,
SBNO2, SDS, SIGLEC1, SLAMF7, SLC15A3, SLC22A1, SLC25A37, SLC43A2, SLC43A3, SLC66A2, SMIM1, SOCS3, SOD2, SPHK1, SPSB1, SPTA1, SPTB, SQOR, SRC, STAB1, STAT5A, STK11, STK40, STOM, STX11,
STXBP2, TAL1, TFR2, TFRC, TICAM1, TLCD4, TLN1, TMBIM1, TMEM140, TMEM63B, TNFAIP2, TNFRSF1B, TNIP1, TOM1, TPP1, TRAF1, TRIM10, TRIM25, TSPO2, TYMP, UBAC1, USP12, WDR81, XK, ZC3H12A
